blastoderm
Danio rerio, ZFIN single-gene phenotypes, by affected structure or process

Embryonic structure that is composed of the cellular part of the embryo, excluding the yolk cell, derived from the blastodisc by early morphogenesis; refers particularly to the time when the cell array is sheet-like, between 30%-epiboly and the end of gastrulation.

Identifier: ZFA:0001176
Parent terms: is a anatomical entity; is a embryonic structure
Child terms with annotated genes: EVL (33); DEL (17); blastoderm cell (4)
Aspect: zebrafish anatomy

Genes whose perturbation gives this phenotype (31):
- dhx16 (DEAH-box helicase 16): (increased thickness) dhx16<t792/t792> ZDB-PUB-110328-1
- smyd3 (SET and MYND domain containing 3): (increased distribution) AB + MO1-smyd3 ZDB-PUB-210603-22; (increased amount) AB + MO1-smyd3 ZDB-PUB-210603-22
- rab5ab (RAB5A, member RAS oncogene family, b): (morphology) WT + MO1-rab5ab ZDB-PUB-141206-3; (separated from yolk) WT + MO1-rab5ab ZDB-PUB-141206-3
- rnf111 (ring finger protein 111): (decreased size) AB + MO1-rnf111 ZDB-PUB-150127-6
- pou5f3 (POU domain, class 5, transcription factor 3): (decreased size) pou5f3<m793/m793> (AB) ZDB-PUB-080218-29
- tnfsf18 (TNF superfamily member 18): (thickness) WT + MO2-tnfsf18 ZDB-PUB-090716-24
- apela (apelin receptor early endogenous ligand): (spatial pattern) apela<a142/a142> ZDB-PUB-171110-5; (spatial pattern) apela<a141/a141> ZDB-PUB-171110-5
- trip10a (thyroid hormone receptor interactor 10a): (increased amount) trip10a<ya3320/ya3320> ZDB-PUB-190624-2
- ezrb (ezrin b): (increased thickness) WT + MO1-ezrb ZDB-PUB-150912-6
- vol: (decayed) vol<m712/m712> (AB) ZDB-PUB-970210-6; (decreased size) vol<m712/m712> (AB) ZDB-PUB-970210-6
- aurkb (aurora kinase B): (morphology) aurkb<p63cd/p63cd> (AB) ZDB-PUB-090629-17; (cleavage furrow absent) aurkb<p63cd/p63cd> (AB) ZDB-PUB-090629-17; (cleavage furrow malformed) aurkb<p63cd/p63cd> (AB) ZDB-PUB-090629-17; 1 more
- bmb (brambleberry): (morphology) bmb<p22atuz/p22atuz> (TL) ZDB-PUB-120807-41
- ptk2ab (protein tyrosine kinase 2ab): (anatomical margin morphology) WT + MO6-ptk2ab ZDB-PUB-200226-12
- slc30a1a (solute carrier family 30 member 1a): (zinc(2+) decreased amount) WT + MO1-slc30a1a + MO4-tp53 ZDB-PUB-200403-148; (zinc(2+) decreased amount) slc30a1a<sa17/sa17> (TL) ZDB-PUB-200403-148
- cd248b (CD248 molecule, endosialin b): (morphology) AB + MO1-cd248b ZDB-PUB-190828-7
- mxtx2 (mix-type homeobox gene 2): (increased thickness) ha01Tg + MO1-mxtx2 ZDB-PUB-071227-13; (morphology) WT + MO1-mxtx2 ZDB-PUB-071227-13; (irregular spatial pattern) ha01Tg + MO1-mxtx2 ZDB-PUB-071227-13
- katnal2 (katanin p60 subunit A like 2): (decreased thickness) katnal2<zf3701/zf3701> ZDB-PUB-220813-3
- nanog (nanog homeobox): (detached from yolk) nanog<m1435/m1435> ZDB-PUB-171204-8
- apoa2 (apolipoprotein A-II): (margin irregular spatial pattern) WT + MO1-apoa2 ZDB-PUB-110110-39; (margin irregular spatial pattern) WT + MO2-apoa2 ZDB-PUB-110110-39
- racgap1 (Rac GTPase activating protein 1): (apoptotic process increased occurrence) racgap1<ta52a/ta52a> ZDB-PUB-160625-7
- bmp7a (bone morphogenetic protein 7a): (ventral region decreased distribution) bmp7a<sb1aub/sb1aub> ZDB-PUB-200909-8
- fzd7b (frizzled class receptor 7b): (decreased viscosity) fzd7b<hu2986/hu2986> ZDB-PUB-181219-6; (cell-cell adhesion decreased occurrence) fzd7b<hu2986/hu2986> ZDB-PUB-181219-6
- acvr1l (activin A receptor, type 1 like): (ventral region decreased distribution) WT + MO2-acvr1l + MO4-acvr1l ZDB-PUB-200909-8
- syne2b (spectrin repeat containing, nuclear envelope 2b): (cell shape) syne2b<sdu37/sdu37> ZDB-PUB-210706-10; (increased thickness) syne2b<sdu37/sdu37> ZDB-PUB-210706-10
- depdc1b (DEP domain containing 1B): (cell projection increased amount) WT + MO1-depdc1b ZDB-PUB-141203-28
- igf2bp3 (insulin like growth factor 2 mRNA binding protein 3): (decreased size) igf2bp3<ws001/ws001> (TU) ZDB-PUB-210703-41
- wnt11f2 (wnt 11, family member 2): (decreased viscosity) wnt11f2<tx226/tx226> ZDB-PUB-181219-6; (increased thickness) wnt11f2<tx226/tx226> ZDB-PUB-181219-6; (cell-cell adhesion decreased occurrence) wnt11f2<tx226/tx226> ZDB-PUB-181219-6
- cfl1 (cofilin 1): (filamentous actin increased amount) AB/TU + MO2-cfl1 ZDB-PUB-110110-17
- arnt2 (aryl hydrocarbon receptor nuclear translocator 2): (blastoderm cell circular) WT + MO2-arnt2 ZDB-PUB-090112-1
- prnpb (prion protein b): (increased thickness) WT + MO1-prnpb + MO2-prnpb ZDB-PUB-160211-12
- cthrc1a (collagen triple helix repeat containing 1a): (increased thickness) AB + MO1-cthrc1a ZDB-PUB-190512-8; (margin irregular spatial pattern) AB + MO1-cthrc1a ZDB-PUB-190512-8

Further genes annotated to more specific terms (32):
atp6ap1b, rab25b, git2a, sdcbp2, dsc2l, tnika, ccnb1, alkbh4, rab25a, prmt7, hs2st1a, atrn, grhl3, rhov, epcam, cdh1, cldne, kcnh1a, flot2a, ikbkb, apoc1, dsg2.1, chuk, ctnna1, klf17,
zmiz2, ctsba, vgll4a, arhgef7b, rab5c, cdk5rap3, tjp3
